# LY-367265

Organism: Homo sapiens
Source: DGIdb

Targets (13):
- ALDH1A1 (aldehyde dehydrogenase 1 family member A1): DTC
- CBX1 (chromobox 1): DTC
- CYP1A2 (cytochrome P450 family 1 subfamily A member 2): DTC
- CYP2C19 (cytochrome P450 family 2 subfamily C member 19): DTC
- CYP2D6 (cytochrome P450 family 2 subfamily D member 6 (gene/pseudogene)): DTC
- CYP3A4 (cytochrome P450 family 3 subfamily A member 4): DTC
- EHMT2 (euchromatic histone lysine methyltransferase 2): DTC
- GMNN (geminin DNA replication inhibitor): DTC
- IDH1 (isocitrate dehydrogenase (NADP(+)) 1): DTC
- KCNH2 (potassium voltage-gated channel subfamily H member 2): DTC
- KDM4E (lysine demethylase 4E): DTC
- MAPT (microtubule associated protein tau): DTC
- NFE2L2 (NFE2 like bZIP transcription factor 2): DTC
